Compounds and their targets, Probes & Drugs
Organism: Homo sapiens

incensole acetate: TRPV3 (cellular pActivity 5.76)
Isochlorogenic acid A: TRPV3 (inhibitor; biochemical pActivity 5.57)
FORSYTHOSIDE B: TRPV3 (inhibitor; biochemical pActivity 6.15; cellular pActivity 5.06)
Trpvicin: TRPV3 (inhibitor; biochemical pActivity 6.42)
GSK1016790A: TRPV4 (activator, agonist; biochemical pActivity 8.7; cellular pActivity 7.8)
RN-1747: TRPV4 (activator; biochemical pActivity 6.1)
PD046439: TRPV4 (activator; biochemical pActivity 7.1; cellular pActivity 6.44)
OUN67600: TRPV4 (activator; biochemical pActivity 7.22; cellular pActivity 7.22)
bisandrographolide: TRPV4 (agonist; biochemical pActivity 6.0)
PD040428: TRPV4 (agonist; biochemical pActivity 6.5; cellular pActivity 6.43)
PD046983: TRPV4 (agonist; biochemical pActivity 6.82)
RN-9893: TRPV4 (antagonist; biochemical pActivity 6.2; cellular pActivity 6.31); TRPM8 (cellular pActivity 4.52)
PD217696: TRPV4 (biochemical pActivity 6.11)
PD217144: TRPV4 (cellular pActivity 5.38)
RN-1665: TRPV4 (cellular pActivity 6.58)
GSK2798745: TRPV4 (inhibitor, antagonist; biochemical pActivity 8.82; cellular pActivity 8.74; drug target)
RN-1734: TRPV4 (inhibitor; biochemical pActivity 5.6; cellular pActivity 5.64)
Cimifugin: TRPV4 (inhibitor; biochemical pActivity 5.8)
NSC600684: TRPV4 (inhibitor; biochemical pActivity 6.44)
NSC151066: TRPV4 (inhibitor; biochemical pActivity 6.84)
NSC212069: TRPV4 (inhibitor; biochemical pActivity 7.16)
HC-067047: TRPV4 (inhibitor; biochemical pActivity 7.3; cellular pActivity 7.28)
GSK2193874: TRPV4 (inhibitor; biochemical pActivity 7.4; cellular pActivity 7.35)
GSK-Bz derivative 2b: TRPV4 (inhibitor; biochemical pActivity 7.66; cellular pActivity 7.64)
ACETALDEHYDE: TRPV6 (activator; biochemical pActivity 6.7); TRPA1 (activator; biochemical pActivity 4.1); TSHR (biochemical pActivity 4.4)
TRPV6 inhibitor cis-22 a: TRPV6 (inhibitor; biochemical pActivity 6.52; cellular pActivity 6.9)
SOR-C13: TRPV6 (inhibitor; biochemical pActivity 7.85; cellular pActivity 7.85)
PMX 464: TRXA (inhibitor; covalent)
PD132163: TSG101 (inhibitor; covalent)
compound 8b [PMID: 22408719]: TSHR (agonist; biochemical pActivity 7.74; cellular pActivity 7.75)
PENTANAL: TSHR (biochemical pActivity 4.4)
DIETHYL PHTHALATE: TSHR (biochemical pActivity 4.4)
WAY-629330: TSHR (biochemical pActivity 4.4)
WAY-332274: TSHR (biochemical pActivity 4.4)
WAY-389491: TSHR (biochemical pActivity 4.4)
WAY-298877: TSHR (biochemical pActivity 4.4)
WAY-296646: TSHR (biochemical pActivity 4.4)
WAY-345592: TSHR (biochemical pActivity 4.4)
WAY-325405: TSHR (biochemical pActivity 4.4)
PD132867: TSHR (biochemical pActivity 4.4)
